# arthus reaction

Organism: Xenopus tropicalis
Source: Alliance of Genome Resources disease annotations
Evidence codes: IEA electronic annotation

A hypersensitivity reaction type III disease that is characterized by local vasculitis, has symptom pain, edema, hemorrhage, or necrosis, and has material basis in deposition of antigen-antibody immune complexes in vascular or serosal walls.

Associated genes (10):
- LOC100494132 (Fc receptor-like protein 6): implicated via orthology, IEA based on FCGR2A (Hsa)
- btk (Bruton tyrosine kinase): implicated via orthology, IEA based on Btk (Rno)
- fcgr1 (Fc receptor, IgG, high affinity I): implicated via orthology, IEA based on FCGR2A (Hsa)
- LOC116406860 (Fc receptor-like protein 3): implicated via orthology, IEA based on FCGR2A (Hsa)
- LOC100494460 (Fc receptor-like protein 2): implicated via orthology, IEA based on FCGR2A (Hsa)
- fcrlb (Fc receptor like B): implicated via orthology, IEA based on FCGR2A (Hsa)
- fcrla (high affinity immunoglobulin gamma Fc receptor I): implicated via orthology, IEA based on FCGR2A (Hsa)
- cfd (complement factor D): implicated via orthology, IEA based on Cfd (Rno)
- XB5960289 (provisional ortholog of Fc receptor like 4): implicated via orthology, IEA based on FCGR2A (Hsa)
- LOC116406858 (high affinity immunoglobulin gamma Fc receptor I-like): implicated via orthology, IEA based on FCGR2A (Hsa)

Identifier: DOID:1556
Synonyms: arthus phenomenon; arthus type urticaria
Parent terms: is a hypersensitivity reaction type III disease
